TAF7 (TATA-box binding protein associated factor 7)
Homo sapiens, TransmiR v3, ChIP-seq

Level 1: binding at a predicted promoter (80):
- hsa-mir-101-1
- hsa-mir-10392
- hsa-mir-10394
- hsa-mir-10396a
- hsa-mir-10401
- hsa-mir-107
- hsa-mir-1179
- hsa-mir-12136
- hsa-mir-1234
- hsa-mir-1244-1
- hsa-mir-1284
- hsa-mir-129-2
- hsa-mir-1296
- hsa-mir-1301
- hsa-mir-1302-10
- hsa-mir-1302-2
- hsa-mir-1302-3
- hsa-mir-2355
- hsa-mir-2467
- hsa-mir-3143
- hsa-mir-3145
- hsa-mir-3184
- hsa-mir-3190
- hsa-mir-3198-2
- hsa-mir-3648-1
- hsa-mir-3648-2
- hsa-mir-3671
- hsa-mir-371b
- hsa-mir-3913-1
- hsa-mir-3913-2
- hsa-mir-3942
- hsa-mir-422a
- hsa-mir-4440
- hsa-mir-4441
- hsa-mir-4451
- hsa-mir-4503
- hsa-mir-4508
- hsa-mir-4522
- hsa-mir-4712
- hsa-mir-4713
- hsa-mir-4751
- hsa-mir-4754
- hsa-mir-4774
- hsa-mir-4779
- hsa-mir-4793
- hsa-mir-5011
- hsa-mir-5087
- hsa-mir-5088
- hsa-mir-5188
- hsa-mir-5194
- hsa-mir-548aw
- hsa-mir-555
- hsa-mir-5584
- hsa-mir-564
- hsa-mir-5693
- hsa-mir-5703
- hsa-mir-5787
- hsa-mir-6077
- hsa-mir-632
- hsa-mir-6529
- hsa-mir-658
- hsa-mir-663a
- hsa-mir-670
- hsa-mir-6724-1
- hsa-mir-6724-2
- hsa-mir-6724-3
- hsa-mir-6784
- hsa-mir-6802
- hsa-mir-6803
- hsa-mir-6804
- hsa-mir-6825
- hsa-mir-6846
- hsa-mir-6859-2
- hsa-mir-7-2
- hsa-mir-7-3
- hsa-mir-7845
- hsa-mir-7976
- hsa-mir-8075
- hsa-mir-8089
- hsa-mir-9898

Level 2: binding at a promoter supported by high-throughput data (150):
- hsa-mir-103a-2
- hsa-mir-1180
- hsa-mir-4723
- hsa-mir-6762
- hsa-mir-7-1
- hsa-mir-19a
- hsa-mir-302c
- hsa-mir-6877
- hsa-let-7d
- hsa-mir-423
- hsa-mir-3138
- hsa-mir-1289-1
- hsa-mir-4448
- hsa-mir-135a-2
- hsa-mir-3912
- hsa-mir-588
- hsa-mir-6866
- hsa-mir-1292
- hsa-mir-625
- hsa-mir-3677
- hsa-mir-636
- hsa-mir-6894
- hsa-mir-1226
- hsa-mir-6739
- hsa-mir-6514
- hsa-mir-320a
- hsa-mir-4651
- hsa-mir-1825
- hsa-mir-19b-1
- hsa-mir-4782
- hsa-mir-92a-1
- hsa-mir-937
- hsa-mir-1251
- hsa-mir-8072
- hsa-mir-3115
- hsa-mir-5688
- hsa-mir-1273d
- hsa-mir-6850
- hsa-mir-6797
- hsa-mir-17
- hsa-let-7a-1
- hsa-mir-198
- hsa-mir-30c-1
- hsa-mir-744
- hsa-mir-548d-1
- hsa-mir-4999
- hsa-mir-6807
- hsa-mir-3193
- hsa-mir-3133
- hsa-mir-6747
- hsa-mir-623
- hsa-mir-6849
- hsa-mir-939
- hsa-mir-586
- hsa-mir-148b
- hsa-mir-106b
- hsa-mir-21
- hsa-mir-6839
- hsa-mir-367
- hsa-mir-7705
- hsa-mir-1291
- hsa-mir-6895
- hsa-mir-943
- hsa-mir-3917
- hsa-mir-612
- hsa-mir-559
- hsa-mir-3146
- hsa-mir-762
- hsa-mir-3607
- hsa-mir-1281
- hsa-mir-3175
- hsa-mir-6805
- hsa-mir-4775
- hsa-mir-616
- hsa-let-7g
- hsa-mir-659
- hsa-mir-6516
- hsa-mir-6832
- hsa-mir-5009
- hsa-mir-4735
- hsa-mir-302d
- hsa-mir-93
- hsa-mir-491
- hsa-mir-25
- hsa-mir-4639
- hsa-mir-4512
- hsa-mir-6801
- hsa-mir-940
- hsa-mir-6844
- hsa-mir-1270
- hsa-mir-6848
- hsa-mir-6515
- hsa-mir-302b
- hsa-mir-5001
- hsa-mir-3615
- hsa-mir-5094
- hsa-mir-339
- hsa-mir-2116
- hsa-mir-6125
- hsa-mir-1293
- hsa-mir-4676
- hsa-mir-302a
- hsa-mir-6728
- hsa-mir-6766
- hsa-mir-4485
- hsa-mir-6859-1
- hsa-mir-3153
- hsa-mir-3684
- hsa-mir-3064
- hsa-mir-6785
- hsa-mir-6819
- hsa-mir-6755
- hsa-mir-4449
- hsa-mir-8086
- hsa-mir-1288
- hsa-mir-6859-3
- hsa-mir-6827
- hsa-mir-554
- hsa-mir-6752
- hsa-mir-4771-2
- hsa-mir-4666a
- hsa-mir-4804
- hsa-mir-3652
- hsa-mir-5047
- hsa-mir-20a
- hsa-mir-3614
- hsa-mir-4738
- hsa-let-7f-1
- hsa-mir-6070
- hsa-mir-30e
- hsa-mir-4755
- hsa-mir-1273c
- hsa-mir-4727
- hsa-mir-7111
- hsa-mir-5697
- hsa-mir-1248
- hsa-mir-629
- hsa-mir-4482
- hsa-mir-5006
- hsa-mir-761
- hsa-mir-571
- hsa-mir-1302-11
- hsa-mir-18a
- hsa-mir-6835
- hsa-mir-3675
- hsa-mir-1909
- hsa-mir-6732
- hsa-mir-1304
- hsa-mir-3662
- hsa-mir-499a
